Organism: Dictyostelium discoideum
Source: Gene Ontology annotations
Aspect: molecular function
Evidence codes: IEA electronic annotation

Genes annotated directly (1):
- tkrA (2-keto-D-gluconate reductase): enables, IEA

GO term: gluconate 2-dehydrogenase (NADP+) activity
Catalysis of the reaction: D-gluconate + NADP+ = 2-dehydro-D-gluconate + NADPH + H+.
Identifier: GO:0008873
Parent terms: is a oxidoreductase activity, acting on the CH-OH group of donors, NAD or NADP as acceptor
